pre-mRNA binding
Mus musculus, Gene Ontology annotations

Binding to a pre-messenger RNA (pre-mRNA), an intermediate molecule between DNA and protein that may contain introns and, at least in part, encodes one or more proteins. Introns are removed from pre-mRNA to form a mRNA molecule.

Identifier: GO:0036002
Parent terms: is a RNA binding
Child terms with annotated genes: pre-mRNA 5'-splice site binding (196); pre-mRNA 3'-splice site binding (7); pre-mRNA branch point binding (48); histone pre-mRNA stem-loop binding (2); pre-mRNA intronic binding (13)
Aspect: molecular function
Evidence codes: IBA biological aspect of ancestor; IDA direct assay; IEA electronic annotation; ISO sequence orthology; ISS sequence or structural similarity; NAS non-traceable author statement

Genes annotated directly (13):
- Arglu1 (arginine and glutamate rich 1): enables, IDA PMID:30698747; IEA; ISO
- Banp (BTG3 associated nuclear protein): enables, ISS; ISO
- Hnrnpa1 (heterogeneous nuclear ribonucleoprotein A1): enables, IEA; ISO
- Hnrnpu (heterogeneous nuclear ribonucleoprotein U): enables, ISS; IEA; ISO
- Per2 (period circadian clock 2): enables, IDA PMID:22767893
- Ptbp1 (polypyrimidine tract binding protein 1): enables, IEA; ISO
- Rbm22 (RNA binding motif protein 22): enables, ISS; IBA; IEA; ISO
- Rbm4 (RNA binding motif protein 4): enables, IDA PMID:16260624
- Rbpms (RNA binding protein gene with multiple splicing): enables, ISS; ISO
- Srsf2 (serine and arginine-rich splicing factor 2): enables, IDA PMID:21470964
- Srsf6 (serine and arginine-rich splicing factor 6): enables, ISS; IEA; ISO
- Tra2b (transformer 2 beta): enables, IDA (occurs in testis) PMID:22194695; ISO
- Zc3h14 (zinc finger CCCH type containing 14): enables, ISS; IEA; ISO

Genes annotated directly: enables, ISO (6):
- Sf3b1 (splicing factor 3b, subunit 1)
- Celf1 (CUGBP, Elav-like family member 1)
- Ddx5 (DEAD box helicase 5)
- Celf4 (CUGBP, Elav-like family member 4)
- Celf2 (CUGBP, Elav-like family member 2)
- Lsm1 (LSM1 homolog, mRNA degradation associated)

Complexes and other annotated entities (1):
- PRP19-CDC5L complex: enables, NAS PMID:23742842

Further genes annotated to more specific terms (264):
Elavl4, Ep300, Eri1, Gm22031, Gm22042, Gm22043, Gm22054, Gm22073, Gm22082, Gm22105, Gm22126, Gm22145, Gm22155, Gm22177, Gm22220, Gm22248, Gm22283, Gm22350, Gm22361, Gm22423, Gm22451, Gm22456, Gm22472, Gm22507, Gm22513,
Gm22534, Gm22656, Gm22658, Gm22713, Gm22738, Gm22739, Gm22741, Gm22809, Gm22810, Gm22826, Gm22847, Gm22866, Gm22868, Gm22945, Gm22958, Gm22970, Gm22973, Gm22978, Gm22979, Gm22984, Gm23000, Gm23021, Gm23022, Gm23031, Gm23039,
Gm23040, Gm23050, Gm23054, Gm23099, Gm23100, Gm23101, Gm23109, Gm23118, Gm23206, Gm23226, Gm23230, Gm23238, Gm23239, Gm23240, Gm23249, Gm23260, Gm23294, Gm23303, Gm23322, Gm23330, Gm23336, Gm23345, Gm23376, Gm23405, Gm23435,
Gm23441, Gm23447, Gm23458, Gm23464, Gm23467, Gm23470, Gm23485, Gm23494, Gm23497, Gm23502, Gm23509, Gm23510, Gm23511, Gm23517, Gm23518, Gm23540, Gm23628, Gm23661, Gm23664, Gm23680, Gm23686, Gm23692, Gm23727, Gm23735, Gm23737,
Gm23738, Gm23741, Gm23744, Gm23788, Gm23796, Gm23838, Gm23845, Gm23850, Gm23879, Gm23887, Gm23895, Gm23907, Gm23928, Gm23972, Gm23980, Gm24004, Gm24030, Gm24032, Gm24036, Gm24037, Gm24038, Gm24041, Gm24046, Gm24056, Gm24136,
Gm24145, Gm24152, Gm24192, Gm24200, Gm24251, Gm24274, Gm24291, Gm24305, Gm24405, Gm24409, Gm24446, Gm24497, Gm24524, Gm24525, Gm24526, Gm24547, Gm24621, Gm24622, Gm24623, Gm24624, Gm24626, Gm24666, Gm24671, Gm24691, Gm24725,
Gm24763, Gm24764, Gm24788, Gm24831, Gm24833, Gm24840, Gm24890, Gm24922, Gm24924, Gm24929, Gm24940, Gm24977, Gm25004, Gm25005, Gm25007, Gm25052, Gm25097, Gm25106, Gm25115, Gm25124, Gm25130, Gm25134, Gm25140, Gm25184, Gm25189,
Gm25201, Gm25202, Gm25259, Gm25260, Gm25280, Gm25308, Gm25309, Gm25338, Gm25360, Gm25411, Gm25421, Gm25475, Gm25481, Gm25489, Gm25513, Gm25514, Gm25515, Gm25541, Gm25542, Gm25560, Gm25572, Gm25581, Gm25587, Gm25589, Gm25627,
Gm25630, Gm25650, Gm25682, Gm25699, Gm25703, Gm25704, Gm25721, Gm25728, Gm25730, Gm25783, Gm25785, Gm25796, Gm25813, Gm25818, Gm25831, Gm25887, Gm25926, Gm25938, Gm25939, Gm26007, Gm26020, Gm26044, Gm26046, Gm26057, Gm26105,
Gm26108, Gm26110, Gm26121, Gm26126, Gm26146, Gm26150, Gm26244, Gm26249, Gm26256, Gm26263, Gm26264, Gm26312, Gm26316, Gm26357, Gm26361, Gm26442, Gm26473, Gm26505, Hnrnpa2b1, Hnrnpk, Hnrnpl, Prpf39, Rbm20, Rbm24, Rbm41,
Rbm7, Rnpc3, Rnu11, Rnu12, Slbp, Slu7, Snrpc, Sox9, Tardbp, U2af1, U2af1l4, U2af2, Zrsr2, Zrsr2-ps1
